Factor: MITF (melanocyte inducing transcription factor) (part 6 of 8)
Species: Homo sapiens
Database: GTRD 20.06
Method: at least one ChIP-seq meta-cluster of the factor in the promoter, -1000 to +100 bp from the transcription start site

Bound genes, continued:
ENSG00000219993, DDX47, FSCN3, THBS4, MAPK9, POR, PRDM16, AC007663.3, PLEKHF1, MCUR1, ENSG00000279930, BCR, HEATR5A-DT, PCNT, UCK2, INGX, TGIF2-RAB5IF, GUSB, ARSG, ENSG00000279753, ENSG00000283411, TOE1, GLT8D1, PDLIM2, AL390760.1,
FBXO6, PPT1, ATXN10, ROM1, SERTAD3, AC012615.1, LIN9, TMEM43, ENSG00000250966, CCDC184, ENSG00000255318, FTCD, ABT1, GJA5, CHD1L, AKNA, ATP2B2, ENSG00000213153, MICAL2, ENSG00000256407, PLEKHG4, ENSG00000279379, HBQ1, CDH2-AS1, MYO1E,
ATP6V1A, PMPCB, DCAF8, LINC02281, QTRT2, MYO1B-AS1, RAD51B, ENSG00000142539, LINC00052, SLC9A9, MTG2, RCOR2, TST, RPS3P1, FAS, FOXRED1, DTX1, ENSG00000226853, AL023803.3, RNU6ATAC36P, SLC4A3, SLC9A1, PEA15, LIN54, ZNF816,
ENSG00000236751, PLD4, PPP2R5D, LINC02563, ENSG00000235303, MIR3202-2, ST8SIA6, MYLIP, LOC124902596, LINC00310, AQR, AC093620.1, LINC01612, UBA2, OTULIN-DT, HDAC4, AMOT, ENSG00000213300, IFIT2, GLB1L2, PPP1R26P1, LOC105371240, CCL27, TLX2, PLTP,
MED6, UNC13B, PIGBOS1, SSTR1, ENSG00000227295, MEMO1P4, NDUFAF3, ELP5, RASA4, ENSG00000257520, RIDA, ATP1B2, OR4D2, HMGA1, ENSG00000277524, EPIC1, ENSG00000271100, PRDM11, ENSG00000158169, CRK, MRPL17, GBX2, LRPPRC, LINC02343, CERCAM,
AC007881.3, ZNF747-DT, RP2, FGF13-AS1, DENND5B-AS1, EWSR1, GPR17, MTX2, STK32A, NCOA6, ENSG00000168852, AC020913.1, ENPP5, Z97652.1, MECOM, MLF1, ATXN2, TMEM14C, ENSG00000235672, ENSG00000254027, AL512380.2, ENSG00000224412, XBP1, JPT2, CRYZL2P,
PCSK5, PLEKHH1, TRIB3, ENSG00000259409, UGDH-AS1, LINC01704, ZNF577, ENSG00000256633, ZNF507, ENSG00000274740, ENSG00000227671, SLC2A8, TYRO3, LAPTM4B, ENSG00000257604, ENSG00000279227, ENSG00000223679, SERPINB9, PSPC1, AMPH, ZNF764, XKR9, EFCAB7, ENSG00000259316, CHMP3,
AC073655.2, CD164, NOP9, ARHGAP23, CIMAP2, GUSBP11, CBY1, ENSG00000258999, PRR15, FAM89B, RNF122, GALK2, ENSG00000264148, DNAJC24, MRPS33, ST6GALNAC6-1, CLK2, CSNK2A1, ZNF280C, MEPE, NAA80, PTAFR, PATL1-DT, ALG10, CNOT1,
IQGAP2, CDC42EP5, MAS1LP1, KNSTRN, ABCA17P, AC012508.1, NMNAT3, MGAT1, KRT77, ENSG00000255508, IL23A, DCTN2, AL450992.1, JMJD4, ENSG00000249237, IPCEF1, CAPN1, Z99774.1, PROZ, PDXDC1, TTC21B, MIR17HG, AC021613.1, ENSG00000279329, SSBP3P5,
LPIN1, FMC1, NRBP1, ANKS6, ZNF613, LINC00427, LRRC4, RNU6-1065P, AC026726.1, C17orf113, ANAPC13, TRIM3, CHPT1, DNM1, FAU, MACC1-OT1, RAB39A, NR1I3, ZFAND2AP1, GLUD1P3, TRIM28, HNRNPM, AC004801.5, ENSG00000227711, ENSG00000267280,
CDADC1, ENSG00000215864, EEIG1, STX6, HERC4, AC018730.1, LOC124904434, MOB1B, BCAN-AS2, LOC100996437, CACNB1, RNA5SP486, AL139023.1, ELAVL1, LGALS9, HIF3A, C10orf90, TMEM275, RANBP6, ENSG00000242531, CGN, PAQR9-AS1, ZNF407-AS1, SYNGR4, LINC02733,
C5orf47, TAGLN3, AL359915.1, RUNX2, HOXC6, SLC12A7, GLB1L3, ATAD2, PDLIM5, ABTB1, LOC124900452, RNU1-134P, FAM149B1, RUFY3, AC007834.1, PLAGL2, ZWINT, TRIL, DAZAP2, RAD51D, ENSG00000266149, ENTPD4, GRAMD1C, TSPAN3, ENSG00000268412,
DEPP1, AC090970.2, AL590302.2, PTCH1, UBE2V1, AL731577.2, SPRY2, HELQ, CTSA, FAM9B, ABCG4, TGM5, YIPF7, MBLAC2, ENSG00000250801, PPP2R3C, ASTL, ENSG00000276067, AMIGO1, LINC01895, NT5DC1, ARSB, SYDE1, GRIP1, S100A11,
SAMD15, ENSG00000228780, CMAS, EGLN2, SETD2, CCDC93, PRRX2-AS1, CCNE2, AP001453.1, EEF1AKMT1, PM20D2, CEBPZ, NPRL3, AL138762.1, HOXA10-HOXA9, RMND5A, ENSG00000206828, ENSG00000250731, PAXBP1-AS1, MIR4292, OR5H4P, EXTL2, VCAN-AS1, CST4, CDYL2,
MIR1180, ACCS, ENSG00000246877, WWP1, ENSG00000171570, ELAVL4, HAGH, SMPD1, NFATC2IP, NOX1, RBP2, ENSG00000248993, AL590483.1, CD68, ENSG00000261071, SIDT2, C8orf74, TIGIT, ZFAND3, ENSG00000136315, TXNRD1, CPQ, LINC01215, LINC02418, DPH3,
SLC30A1, COXFA4, BRME1, CDKN3, ENSG00000231170, MIR1910, NAALAD2, FABP9, ALPK1, ARHGAP25, CXCR5, RNU6-347P, MED19, KDM5C, NEK11, CPT1B, ADNP, PLCG1, PDE7B, ARSD, CACUL1, MIR5680, GNL2, NXPE3, C10orf67,
ABCG2, SMIM20, INSIG2, KNTC1, LSM5, AP001271.1, AC068831.6, FBXO25, LOC124909376, LOC100419046, AC015849.2, TIPRL, BAX, TLCD5, MT-CO2, ZFX, DPY19L3, FHOD3, EMG1, CEBPA-DT, LOC105372061, ZFP28, ENSG00000255093, TBC1D9B, AP000692.2,
DUSP11, DSCR9, MZF1, ENSG00000231809, TMEM191B, C10orf67-AS1, AC078846.1, ENSG00000230834, EPHX1, U2AF1, PAMR1, UBALD1, C8orf82, UBE3C, TRAJ30, ZNF569, MBD4, C14orf119, CCNB1IP1, NAA25, HPN, AC002310.4, GIHCG, MED21, COQ7-DT,
ENSG00000233664, ENSG00000203321, ENSG00000275078, TBC1D10B, CA5B, NBPF3, SDHAF1, ENSG00000274299, DLG1-AS1, FAT2, DNAJC11, AK5, CDK17, RPL36AP26, DDAH2, FKRP, AC114488.3, GFOD1, CYTH1, MYL6B, CYFIP1, AC079336.1, PLEKHA7, TLE3, LOC105374974,
TRMT10C, RNA5SP493, ABHD14A-ACY1, AC006116.5, TEX264, GPATCH11, AC090116.1, ENSG00000263963, L3MBTL2, SYT14, ENSG00000233806, GRN, YARS1, MARK4, TM2D3, ENSG00000254552, ENSG00000273961, AC010327.5, ENSG00000256371, TLN1, DEPDC1B, ENSG00000276019, UBE4A, LEMD1, DNAI7,
AL162274.2, NDUFAF4, NPM3, ZNF721, AC079322.1, NYAP2, ZNF43, MMP14, IER5L, NOL12, C2orf15, ENSG00000151067, ENSG00000229539, AC026495.1, GPSM1, MAPK6, SNORD12B, YAP1, MT1E, USP38-DT, ARAF, TUBGCP2, AC025580.3, ST6GALNAC6, ZNF813,
RNF19B, ZFP1, RAD51AP1, TMEM128, TEAD1, LINC01140, LARP4, GSTZ1, NSMCE4A, RALB, LOC124904975, CNBP, SIX2, ATP13A1, AC108449.2, UBTF, ZFP36L1, INSYN2B, COX17, SPOCK2, SERTAD1, VBP1, TNP1, ME2, ENSG00000267581,
ITGA2B, RNF7, PLCL1, EVA1B, AZU1, ATF2, LRPAP1, ENSG00000267185, AP001972.2, MBD1, LRR1, ENSG00000253582, MED15, AL049648.1, COQ8A, ATP5MC1, AL353804.1, ZNF429, CHRNB4, RRM2, ZNF436, DROSHA, THUMPD3, ENSG00000281938, CYCS,
RN7SL371P, WNT5B, LHX6, KLHL2, PPIP5K2, LMO7-AS1, DDI2, ROR2, ENSG00000231980, RNA5SP513, PHF20, APOL5, AC016700.3, ENSG00000248925, ARHGEF26, EDF1, CCND1, ENSG00000259489, CHSY3, CMPK1, WDR77, PARP12, P2RY11, PXN, ENSG00000259320,
FN1, AP001266.2, B3GALT4, PGRMC2, ENSG00000215057, PRPF40B, RASSF8, A2ML1, AC005606.2, AL139246.5, TXLNB, ENSG00000256211, LOC102724511, PARP2, FGFR1OP2, ERC2, RNU6-696P, ZNF432, ITIH2, RNU6-928P, ENSG00000283533, RAB10, BMPR1B, ZIC1, SYNJ1,
CAMK2A, IQGAP3, ENSG00000261886, DLX6, ENSG00000261549, GRM2, JMJD6, CCK, APOBEC3G, STARD3, FAM86EP, AL390860.1, AC090844.2, SAMD4B, JRK, SLCO5A1, ADAMTS4, METTL21A, TRAPPC4, PRR12, AC138932.5, GCHFR, ENSG00000277444, GAPDHP54, AMBRA1,
SLC6A20, GPX4, WDR87, MRPS14, TOR1B, AL049597.2, PLXND1, RAD9B, ENSG00000267750, SLBP, RPL9P27, ENSG00000178882, AL512380.1, TMEM204, GBGT1, ENSG00000219702, AC068473.5, NUP35, SNAP29, ENSG00000235058, MYO15A, RPLP0P3, ENSG00000254233, ZMYND11, ENSG00000244619,
PALB2, CD47, RPL7A, AP2S1, LINC01742, QDPR, MIR4737, C1RL, TMEM200B, HEY2, KRTAP19-5, MYRF, MIR3180-4, LINC02863, REXO5, ADPGK-AS1, TLCD4, ENSG00000227491, PTPRA, DTNB, BRCC3, AKAP17A, SYT5, MIR4262, EI24,
INVS, ENSG00000233531, ACTB, PATL2, ENSG00000232174, SEMA4D, NDUFS7, AC104119.1, RN7SL845P, NUF2, AC106754.1, SRP72, MIR4425, FLJ33534, DZANK1, LINC02282, BRD2, BEND3, FBXL15, AC016405.2, RPS9, COSMOC, RNF224, ENSG00000201458, EHMT1,
TGFBR3, MEF2C-AS2, MED7, ZNF790-AS1, LOC100422263, MSLNL, ESX1, PKD2, ENSG00000280890, NOL10, DDR2, CTSD, ZNF444, ARFGAP3, ALG1, ARFRP1, FRG1, RAPGEF1, ENSG00000282840, SCIRT, ENSG00000271335, ZAP70, CCL17, TENT5C, SOX13,
HNRNPLL, LOC645967, AL596094.1, MTHFD1L, NUP160, ZNF616, MDC1, BOLA1, LOC124904154, AC010973.1, ATP5PO, RNA5SP283, LINC00869, LTBP1, COXFA4L3, SLC7A1, RBM12, LLGL2, STRIP1, HUS1, ENSG00000223419, GPR156, ACTN2, ENSG00000223398, RBM6,
ANO6, ARHGAP44, NOP56, SQOR, PPARGC1A, TTC24, EIF2S1, ZDHHC20, SERBP1, AC004803.1, NUDT19P5, NKIRAS2, EMC8, SLC16A5, SYCP3, EXOC1, LOC124902904, ENSG00000226133, TEX48, ENSG00000232200, RUVBL1-AS1, WNT5A-AS1, AC003101.2, ZNF17, ZNF805,
AC104532.2, DTWD1, ENSG00000220666, FHIP1A-DT, ENSG00000243243, ENSG00000280035, TTLL12, AL031186.1, COQ10B, IGF2R, GPATCH4, EID1, SET, GCDH, EGF, ATAT1, FLCN, SRCAP, PPIH, USP51, C1QTNF2, CLK4, FPGS, PHGDH, GMNN,
ATF6, LOC100128052, SPPL2A, PSG6, CDC7, RUNX1T1, CERS1, RNU6-817P, RAB18, LINC02817, HAT1, FMR1-AS1, ENSG00000279416, CAMK2B, LCMT1-AS1, ZNF850-DT, VTA1, ENSG00000255663, KANSL2, C1orf198, CTNNA2, AC004870.2, ENSG00000249806, MIR3120, COPB2-DT,
ARHGDIG, SBDS, CLCN5, ENSG00000237753, AC012640.3, SIM1, TMEM267, ACVRL1, ENSG00000258568, XRCC1, COL6A4P1, SLFN5, LOC105370645, NUDT3, P3H2, ECHDC1, ZKSCAN5, ENSG00000214581, IL16, ENSG00000227028, RANGAP1, ENSG00000231584, AC051619.6, HPN-AS1, DCLRE1C,
SHISAL2A, SAMD4A, SUPT7L, SP6, RIN1, THAP5, IER3IP1, HDHD5-AS1, RNA5SP96, IMPA2, CD19, TAF11L12, RERE, REX1BD, RNPEP, RHOT1, AP006623.1, CCDC186, ENSG00000233098, CHRAC1, AC100791.3, RNF123, WHRN, HAND2-AS1, LOC101928525,
ENSG00000255339, ENSG00000277492, RAB2B, PLEKHA1, TMEM14B-DT, ARTN, RNF10, ENSG00000256100, AL732292.2, ENSG00000247324, RXFP3, IPO9-AS1, FSIP1, RRP36, ZNF219, ENSG00000256098, FSTL1, FHIT, NFX1, RUVBL1, HEXD, AL109614.1, FER1L6-AS1, CENPN, FOS,
RNU2-17P, OR5BQ1P, MAGOH-DT, TMEM120A, REPIN1, IP6K2, ENSG00000259066, MAN1B1-DT, LEO1, LANCL2, TUBG2, ENSG00000273345, ENSG00000250762, DLGAP3, RPSAP65, B9D1, AC114271.1, TUBB8P7, MIR4796, ZFYVE27, LINC02957, AC025465.1, MRPS30, ENSG00000226233, SAYSD1,
RNASEK, LOC100533670, G3BP2, ENTPD6, RNU6-1080P, ISG20L2, FOXC1, KIRREL1, MT-RNR2, SETD6, SRD5A3-AS1, RASL12, TPBG, APOC1, QRFP, NDUFAF6, FSD2, DTD2, ENSG00000271664, LINC01124, AMH, CASP8AP2, TMEM220-AS1, RFK, PEX1,
ENSG00000280282, CRX, WDFY3-AS2, MIA3, AP1G1, LBX1-AS1, RRAGC, SDHAF2, C1QTNF1, CCDC194, SNAPC3, AC127522.1, IL12A, ENSG00000232081, SLC25A36, LOC105377134, SPEF1, PPEF2, TPRG1, CYB5D2, TAF9B, PUS7, ENSG00000259315, ZNF14, ICAM4-AS1,
ENSG00000280053, LEFTY1, LRRC75B, ZNF641, QARS1, HECTD3, PSMD13, TMEM250, SLC35A2, ZMYM2, MEIKIN, DARS1, NDFIP2, FASTKD3, TBCA, NES, RAB23, DRD2, RPS6, DHCR7, ENSG00000283143, KICS2, ENSG00000226819, MYOF, LINC02453,
AC129492.2, CCNB1, AC016773.1, ENSG00000278876, EIF5A, EDEM1, CLSTN1, ANAPC16, ZFTRAF1, MIGA1, AC104564.3, MPPED2, RN7SL472P, SLC75A1, LYPD6B, SLC5A10, FAXDC2, ENSG00000224988, ECE2, SLC9B1, RGS9, AL132712.1, FCRL6, MIR3198-1, AC092574.2,
TRADD, NTMT1, RNA5SP280, ZNF483, AL359258.2, NHERF2, ENSG00000256518, TMEM243, SPMIP5, CFL1, ENSG00000259784, HSD17B6, TOMM22, AC012506.1, RPRD1B, KCTD13, NGDN, TSPAN14, LOC107985101, HMGA2-AS1, HLA-F, WASHC3, PNPT1, SNHG4, TNIP2,
AC093799.1, GLYR1, DYNLRB2, FAM41C, ADARB2, BRD3OS, CPNE4, ARHGEF26-AS1, AC007570.1, LRP5, CXCL3, DOT1L, LOC105375148, CRYL1, FBL, TCP11L2, LRRC9, AC009961.1, AL096677.2, ENSG00000275634, ENSG00000237363, ENSG00000226386, PHKG2, ZNF473, GPC2,
MIR4790, ABHD16A, STUB1, HESX1, AL645941.3, TANC2, AC010976.1, TEKT3, DPH1, SNORD14B, GSKIP, RRAGB, ENSG00000236894, ENSG00000258101, PFDN1, H3-3A, CTB-1I21.1, CEP128, TMEM144, RAB4A-AS1, DDAH1, MARK1, MTRF1L, POU4F1, MED11,
PANK2, SETBP1, PDE4DIPP6, TSPAN7, AL645608.1, TUBGCP6, RFX3, NSD3, LAPTM4A, RN7SL817P, ZNF213-AS1, ANO9, DVL3, ENSG00000258741, CYB561D1, AL391069.3, AL031663.3, RHBDD3, FKBP7, MYL3, CTBP1-DT, CTAGE13P, ENSG00000233155, EPB41L5, AL590787.1,
TM2D2, RPL7P28, SMARCC2, AL353651.1, MIER3, ATP5MF-PTCD1, ABHD8, PARN, ARID3A, DYNLRB1, BCAR3, AL359764.1, TAMM41, TRPC7-AS1, LINC01342, MIR4515, VAV3-AS1, ROPN1B, ESYT1, DNAJC25-GNG10, WDR72, MIR4536-1, ENSG00000227959, CMIP, PIP5K1A,
ENSG00000267598, SCAP, AC011510.1, ENSG00000271991, GREB1, EXOSC7, MTMR14, UPF3A, ATP6V0A2, ENSG00000256966, AP003068.1, CRY2, TEF, ENSG00000225205, ENSG00000263293, DHH-AS1, USP40, ZNF286A, ATP6V1H, BRK1, LINC03019, SLC66A2, NIFK, LRRK1, AL627230.4,
RN7SL546P, ZNF18, SMIM15, MPHOSPH10P1, GRIN2B, ENSG00000223505, KDSR, RSPO3, VTRNA1-3, ETFBKMT, AC025259.1, ENSG00000275210, OMA1, IL13, ENSG00000279283, ENSG00000282413, MIR1260B, PPHLN1, AC093627.3, CCDC138, ENSG00000261094, ENSG00000236834, CRAMP1, PCSK4, MNS1,
EIF4A1, DEPTOR, MGAM, GC, ENSG00000234575, APBA1, FBXO16, USP28, ENSG00000258655, ZW10, RAVER2, MRPL51, ENSG00000283619, CITED4, GNAO1, DNAI3, TRAPPC2, TRNT1, ENSG00000256803, HSPA2, ZSWIM4, AP005264.1, GPNMB, ATP8B1-AS1, RN7SL335P,
RNU6-223P, NDUFB7, SAMM50, SAT1-DT, CCDC18, TENT4A, PTGES3L, SNX11, EXOSC8, TNXB, ZNF579, STYXL1, ENSG00000272639, CXXC4-AS1, PRELP, PLPPR1, GSTO2, RNF115, ENSG00000229944, BORCS5, SEC1P, ENSG00000227722, ELL2, AC018635.2, ATF7IP2,
ENSG00000281808, MAFA, CDH1, STAM-DT, OPN1SW, PPP1R15B, SKIC3, ENSG00000250282, TMEM39A, AP000894.3, RPP25L, METTL2A, TSN, CSAG1, APP-DT, PSMD7-DT, MIR4526, ECHDC2, PRR16, ENSG00000248511, SMIM14-DT, CAD, RPS6KL1, ENSG00000269054, RN7SL693P,
PLEKHG5, SENP5, CELSR3, ENSG00000223473, ENSG00000227644, TM4SF19, RWDD3, ENSG00000256083, MIR1915HG, DIMT1, LYL1, GRIN2C, AP001189.3, CNGA1, DRC11L, STK38L, SPI1, AL161772.1, CAMK2N1, FAR2-AS1, SLC35D3, FOXN2, FOXP2, C6orf89, NDRG2,
ENSG00000280265, RPS19P1, SDSL, TMEM167B, SCD5, SLC31A2, TRAPPC6B, POLK, EXOSC3, NOP16, EDRF1, RNF138, ATP2C1, DLL3, FDXR, KLHDC3, AC010487.3, C12orf75, IFT70A, EID2B, KCNJ5-AS1, TTC7B, FN3KRP, ELMO1, FTLP10,
PROSER3, RNA5SP76, LINC01089, PCBD2, AL118508.2, HES6, MST1, BTG1, AC100830.3, SMARCA2, HS3ST5, FOXO4, ZNF510, DGUOK, ENSG00000268643, MESP1, ZNF440, ACAN, SEMA6C, RNU7-200P, GDF5, AL034374.1, SEZ6L2, SEC61B, SHPK,
RFFL, MIR548A3, ENSG00000169093, ENSG00000272822, CENPH, CYP4B1, FARP1, ENSG00000279433, CD40, TBC1D24, RBM48, ATPAF2, WWP2, AC084116.1, ENSG00000253390, ARMCX6, RAB3IL1, SLC7A11-AS1, KLHL3, METTL3, RASA3, NPHP1, UMAD1, MIR4638, AC093642.1,
BLZF1, SLC25A30, NTRAS, TSPAN11, GCNT2, AKIRIN2, ABHD15, ENSG00000223741, ZNF337-AS1, TNRC6B, OAF, GVQW3, CYP2W1, PLCB3, AC016027.2, PSMD1, ELMO2, PNPLA2, CDH4, ENSG00000226394, GDI1, PITHD1, ATG4A, RNA5S6, ORAI3,
TIRAP, WDR25, ENSG00000224594, SASH3, LIPT1, MIMS1, SNRNP27, MDH2, MIR199A1, LINC00587, BTBD9, STAMBPL1, TOMM34, PRR13, RNU6-640P, TALDO1, PITX1-AS1, HIBCH, LZIC, DOK5, GABRR1, ERO1B, CZIB-DT, FGL2, HIST1H3B,
CCDC25, NBR2, PDE4B, SCAMP4, FBXL8, MEX3A, FAM86C1P, NTNG2, ADAM19-AS1, SEL1L2, CCDC174, OR6T1, TMEM106B, HABP4, MYL12-AS1, HNMT, FST, ENSG00000242552, UIMC1, AC005256.1, INTS4, C20orf204, BTBD6, ENSG00000270160, IL17RD,
ABHD17B, PLCXD2, PLEKHM1, ASAH1, OXGR1, C6orf52, ZNF845, FBXO5, LINC00857, ENSG00000225193, GRK3, RN7SKP241, ENSG00000145075, DAAM2, AC109460.4, ENSG00000271938, ENSG00000186184, MLANA, GPSM3, ENSG00000280303, ENSG00000241993, LOC100419847, LINC01819, MIR2467, LINC02983,
NMNAT1, MED9, PCID2, FAM222A-AS1, B3GALNT1, ZCWPW1, SYT9, ARHGAP22, FCSK, KRTCAP3, SNTA1, PPFIBP2, PDE4DIP, AC011498.3, RPL10P6, LCE1A, MPHOSPH10, POLI, EMC1-AS1, DCAF11, ENSG00000276991, MIR4326, ZFAND2A, RSBN1, PLPBP,
AC104695.3, HMGCR, HYI, LINC01982, GOLGA5, DYM, CELA2B, WBP4, CHRD, LMAN2L, SHCBP1, AC009495.1, RN7SL30P, AC020931.1, GLTPD2, ATP2C2, WDR53, ENSG00000262481, ZNF782, AC006581.1, ZHX1-C8orf76, AC097634.2, RNU6-217P, AC087521.1, ENSG00000267191,
SMTN, PHOSPHO1, ENSG00000262703, DHRS11, PHB1, CDK20, PIP4K2A, HAUS5, CLSTN2, LOC101927141, ENSG00000187172, P2RX6, ENSG00000283117, CD96, LOC124900270, HK1, PTP4A2, AC087289.1, ENSG00000272677, GLCCI1, ENSG00000266575, MIR132, CIDEC, Z69720.1, ZXDC,
AL356309.1, PDPK1, CDA, APOLD1, Z93930.2, TRAIP, DOCK5, LRRC32-AS1, SNORD101, ATP6V0D1-DT, HIKESHIP3, ENSG00000218672, ZNF16, ERCC6L2, GSK3B-DT, SRL, ENSG00000228175, ENSG00000249973, TACO1, AL589739.1, FKBP15, MAN1A1, HIVEP2, MIR9-1HG, ENSG00000235994,
RNU7-194P, CASKIN2, PDGFD, KCNIP4, AC010320.1, GSX2, KIT, EXOC3L1, CCDC85C, OLFML1, SPRYD3, LONP1, CRYBA2, VPS52, FOXH1, ADPRM, RNA5SP442, AC106028.2, SNRPGP16, MRPL18, ADPGK, MIR7845, MTCH1, RNA5SP384, PLK1,
QPCTL, SCCPDH, ENSG00000260265, AP003550.1, MIR4285, AL122125.1, RNU6-98P, ENSG00000254854, RGS16, GTF3C1, LYSMD4, G2E3, FOXN3-AS1, ENSG00000243538, ENSG00000273179, POLN, LINC00301, SMYD2, ZNF626, PYGB, GPR55, MRO, SNHG25, SERHL2, ENSG00000228144,
NMT2, GKAP1, LINC02790, C9orf85, ENSG00000267475, GPR85, SLITRK2, PIGQ, ZNF841, EML2-AS1, NEO1, ARMH1, AC090617.1, PIGB, NAA15, ZC3H3, CROT, PSMC1, NFIC, PNO1, KIAA0408, MIEN1, IFT88, AL021807.1, ALDH1L2,
PRG3, DHRS3, AC008667.4, RNU1-72P, AC100786.2, PRICKLE2, IPO7, ARID1A, BCAS4, ENSG00000253320, GTF2I, PTPN18, HEATR6, TXNDC9, PLPP3, MCIDAS, PALM3, CNN3, GLDC, RPL15P13, RAB21, ENSG00000279259, ARHGAP20, CENPO, TNFSF10,
CPVL-AS1, PCYT1A, CIDEA, FBRSL1, BTBD10P1, PADI4, PPP1R3E, EFCAB14, PCDH1, HOXB6, TUFT1, C7orf25, MTUS1, WNT2, BTN3A2, CARM1, TICRR, GPR153, TULP4, TBCEL, NTN4, IFITM2, DPP3, RHEB, COBLL1,
ENSG00000261423, APRT, LINC01020, SSR3, MAFG, OSM, LOC124904767, FGF18, PATZ1, TBC1D22A, PGLS, SDK1, RAB11FIP5, WIPF1, LIN52, LACRT, ZNF610, UCHL1-DT, AC008764.6, LOC102723834, PTPN13, RBM38, DRC3, ENSG00000279933, LOC102724087,
SLC66A1, H6PD, SURF6, CR2, ANKIB1, SLC22A23, SIGLEC15, TOX2, RN7SL334P, GNB5, TRPA1, TNS2-AS1, APC, RAI14, ENSG00000204055, ENSG00000145391, ZNF230-DT, AC080078.1, RPS10P1, NRXN3, ENSG00000260441, DPP4, ENSG00000273432, MGRN1, NR1D1,
DIS3, IL5, HSF2, SPOCK3, HADHA, PTTG1, CCZ1P1, SCART1, PAQR3, HYAL4, RBBP8NL, RBM4, BTNL12P, PPM1J, AC079910.1, CNTN5, MIR6781, LCMT1, ENSG00000253338, MIR193BHG, ANXA4, BAD, KRTAP2-4, MIR3143, MYBPC1,
BECN1, ENSG00000272192, MIR1245B, SELENOI, ABCB9, TRAJ32, ZNF471, KLHL27, MMP24OS, AC004053.1, LMO7, BRAT1, CEACAM19, CCDC28A-AS1, RPF2, RGS19, SIRT1, ENSG00000252850, CDC37L1, TP53I3, LINC02125, ENSG00000283084, AC012640.1, SPATA20, CAPN10,
FDPS, ARL6IP4, RNU5E-4P, SS18L2, KRT13, KIAA0040, ITGAV, HAUS4, TTLL13, ZBTB43, DDX54, LOC101928392, RANBP1, AC114550.2, SUPT4H1, EIF3J, CRNKL1, ARNT, DHX15, ENSG00000279372, GLG1, EFCAB14-AS1, STAT5A, DIS3L, PREX1,
ENSG00000276302, IDUA, IP6K1, KCNH8, VIM, TH, AJ006995.1, PPAN-P2RY11, CINP, ENSG00000279799, ITGA10, CLEC14A, MIR3194, AL358394.1, EPOR, SNRPA1, ENSG00000231188, TCTA, CLN6, LRRC37A3, VTRNA2-1, GUSBP1, ENSG00000256943, ENSG00000281501, CDK16,
RGS13, KLHL38, NINL, ATP6V1C2, AC009120.5, DENND2D, PNN-AS1, EOLA2-DT, ENSG00000271855, FCGR2A, PTPRJ, ENSG00000226912, ENSG00000217718, INSRR, ACYP2, ENSG00000258253, LINC02361, RCN2, AC135371.1, ZNF772, AC106789.1, LINC02016, RNA5SP19, AC103739.2, TRAV34,
AC008764.7, STX18, ENSG00000233483, KIF3A, POU2F2, ARAP1, EZH1, USP18, LINC01280, RPL37A, DPY30, CBLN3, MIR4252, ENSG00000267059, TUBB, ENSG00000280194, LINC01726, ATG9B, SUGT1, SLC10A7, AC006076.1, RNF138P2, NIBAN2, MALT1, MYO9B,
GOT1, AC012339.1, LINC00710, TEX26-AS2, ENSG00000203497, KAT6A, TOP1, ITPKB, ARL2BP, SSPN, IDS, ENSG00000228043, SNHG11, MAD2L2, SNORA21, IL12RB2, ENSG00000248949, GOLGA3, AC013403.2, ENSG00000226024, SCAF11, NRM, PMP2, SEC23IP, AC004233.1,
DDX19A-DT, GULP1, PMAIP1, TBC1D8-AS1, PPP1R27, TLE4, AC068492.1, CIMIP2C, AC087893.2, LINC00309, TRIML2, DENND10, ENSG00000196826, AL117335.1, SOX12, RERG, AC068790.6, HOXC4, PCNA, MIS18A, ENSG00000260342, TAF6, ENSG00000224157, SNORD50B, PRADC1,
AL365181.4, MUTYH, ENSG00000280117, NUP205, ELOF1, CCNB3, ENSG00000232050, RFX7, PCGF3-AS1, PSAT1, PCDHGA4, C8orf44, ACER1, AMMECR1, GPR137, COPS6, SHROOM2, TP53, PIAS2, TMF1, ENSG00000267799, N4BP2, C6orf120, AC005154.3, A2M,
PTGDS, AC018761.1, H4C3, DLG5, PDSS1, ALOX12B, LRRC40, ST13, SAP30, PCOLCE-AS1, ENSG00000230485, ENSG00000236021, ENSG00000260971, ICE1, LOC124905092, NQO1-DT, AC018690.1, LINC00973, SMARCD3, NAPB, SIX3, RN7SKP134, SAFB, SNX6, TELO2,
RABGEF1P2, ENSG00000199880, RTEL1, ARID3C, FBXO36, FAM43A, ENSG00000224167, ADAMTS7P4, ARHGEF4, ENSG00000278234, EPHA3, PRTG, MIR6499, TRIM72, TIGD1, GABARAPL1, EPCAM, SAXO2, GALNT16, IL17D, SF3B1, ANKRD63, AC109597.2, RABGAP1, APOOL,
ENSG00000267764, ANKRD13C, ENSG00000275540, CCT6A, IRF7, KISS1, ZCCHC7, LITAF, CSDE1, TSR2, RAD52, GDPGP1, NAP1L4, SLC39A12-AS1, ENSG00000279781, GABARAPL2, AC138207.4, UQCRC1, BPIFB6, AC133550.3, IGFLR1, LHX1, EHD4, SOS2, AC010729.2,
ENSG00000268107, NUDCD3, LINC02408, AAMP, THAP8, USH1C, LOC101929408, LINC02404, ERRFI1, ARMC2, BATF3, LMTK2, ARPC1A, ENSG00000233838, ENSG00000126861, SMPD4P1, RNU6-782P, PRMT3, GDI2, LINC03014, ZNF697, RTCA, SEC31A, RAC1, PRDM15,
RN7SL836P, ROGDI, LOC107985792, MIR3945HG, PSMB10, RNU6-826P, FAF2, KLRG1, GARS1, AC100793.2, IMPDH1, MOB3C, OGFOD3, DHRS13, TBCCD1, AL353699.1, KIAA0513, ZNF430, ZNF586, ENSG00000228393, NLRP1, C22orf46P, RBKS, ENSG00000225446, PSMG3-AS1,
CEP76, MIR26A1, CDKN2A, UBE2R2, MIR4672, TNKS, ULBP1, MYB, RNPS1, MIR6777, CBR4, HEBP1, ENSG00000223546, ENSG00000185168, THOP1, DUT-AS1, THRAP3, SIGLEC5, CTDSPL, ENSG00000253954, ENSG00000230562, AC104417.2, ZNF385A, ENSG00000249283, PRKAA1,
TRDJ4, ENSG00000255965, BTF3P14, ENSG00000234678, DTL, GPHRB, ENSG00000283382, MED4, ENSG00000257657, ZNF394, CCDC122, ZBTB18, APOB, ENSG00000248751, SIAH1, ENSG00000228482, LINC01352, LOC101928844, CHCHD2, ZNF112, ENSG00000236200, CCDC39-AS1, ENSG00000260282, P4HA1, ENSG00000224260,
ABHD11, LL22NC03-13G6.2, AP003168.2, ENSG00000216331, SOCS2-AS1, AC002470.1, TCIRG1, AC007333.2, RBCK1, ENSG00000227803, PFKFB3-AS1, ZKSCAN2-DT, TYW5, ENSG00000228265, WRN, MXD4, Z82249.1, RPL24, SMIM26, VAV2, COA3, ZNF506, COL11A2, RNA5SP423, NR1H3,
SNORD95, EML1, MRPL36, GIPC3, CDH19, PUM1, SPATA46, VIM-AS1, GLMP, FMNL1, RPL18P5, ENSG00000235013, TMEM147-AS1, MYO9A, BANP, TMEM232, ELP6, ENSG00000233672, DOCK4, GUSBP2, AC074032.1, FLG-AS1, ANKHD1-EIF4EBP3, EIF4G3, ENSG00000246250,
ENSG00000274922, GLYATL1P2, ENSG00000283010, PCNP, PRKAB1-AS1, PGBD1, PPM1E, SAPCD1, ENSG00000266153, ZNF230, NAP1L1, TSC22D4, KATNBL1, CASZ1, CNOT8, FLNA, FADS1, HSPE1-MOB4, MYO1C, MIR3681, ZNF213, CHRNB1, ENSG00000223986, TAF4, PIBF1,
P3H4, ENSG00000267282, RPLP0, THYN1, IL1RAPL1, IQGAP1, VAMP7, CACNA1D, CHML, AL445490.1, ENSG00000231258, AP3D1, ENSG00000283332, EEF1E1, MPHOSPH9, ENSG00000258748, ENSG00000282827, PIK3AP1, ENSG00000259356, ENSG00000224795, ENSG00000259380, ZBTB38, ENSG00000235280, ENSG00000249262, ZNF462,
ZNF382, EIF3E, EFEMP2, PROCR, PMS2P3, GHITM, NUP210, CEACAM6, DHX37, CEP44, SRF, RACK1, POMGNT1, MPHOSPH6, ERVMER34-1, PPP1R3D, RNASE7, ENSG00000255968, THOC5, NFKB1, PJVK, PIGP, ZNF596, C2orf76, SMARCA5,
AC092068.1, IKBKE, PLK3, RBM8A, INPP5D, ENSG00000259577, H2BC18, RPL3, TCEAL2, NKAIN4, BEND3P2, BICD1-AS1, XNDC1N, AMPD3, GSN, MKX, LENG8-AS1, ENSG00000273112, CYRIA, ESCO2, BFAR, CROCC, AC233992.1, AC100810.3, SMURF2,
ENSG00000183308, SETX, ATP1A1, PBK, SNX29, SH3BGR, TMEM186, MTREX, ENSG00000282897, ASTILCS, ZFAND4, SUPT3H, HPSE, FNTB, ANAPC2, TVP23A, AL392046.1, PTPRD, MRNIP-DT, C11orf24, AC092130.1, UTP14A, AC096759.1, SYAP1, DNMT3A,
FIP1L1, PEDS1-UBE2V1, KIF1C, DPF2, SHROOM4, RPP40, EID3, LGALS2, ENSG00000224043, LOC100128334, FMR1, ENSG00000222448, LINC00200, AC025162.2, POLD1, CDH11, PAQR9, INTS1, AC009743.1, PIGN, IFRD2, ATP6V1G2, TMEM237, ENSG00000257649, MMEL1,
HRK, ENSG00000255872, DCUN1D2, MAPK11, SLC2A7, ENSG00000239523, GSTM3, AL353581.1, LOC105379109, SSB, TRIM63, LLPH, EPN1, MICALL2, TRIM43B, TIMM21, TGILR, LZTR1, RPL34-DT, HERPUD2-AS1, ENSG00000237655, MCRIP1, AMN1, TTC29, ZFP30,
AC010223.1, AC005288.1, PCOLCE, ARPC4, RAC3, MIR1267, PGM2L1, ENSG00000196741, AC084018.1, CHST13, S1PR4, AL162391.1, AC024575.1, LOC124900192, MIR148B, ENSG00000226356, SLC5A8, DERA, PCBP3, HOXC-AS1, ARHGEF25, LINC02434, ZNF143-AS1, TMEM145, ENSG00000229388,
CHD6, ENSG00000281100, MT-TD, AADAT, CCNG2, MORC1, LINC01429, CCDC136, ATL3, AL603840.1, USF2, RN7SL600P, NAP1L5P1, MAP2K4, KLHL6, TRBV17, RASGRP1, ENSG00000205414, TTL, TMPO-AS1, RASA4B, ULK4, FAM86C2P, HTR5A, ABCB6,
AC104129.1, FGD6, CCDC13, PDE3B, FAM114A1, FGD5-AS1, SNRPD1, CRBN, ENSG00000229532, PRSS12, NUDCD1, AC073046.1, MRPL49, TNFRSF10A, AC244453.1, AC005160.1, TRIM26, ATP1B1, ENSG00000233203, ASB16-AS1, AKT3, RIPOR1, MILIP, LOC100287148, PDK4,
AC126773.6, ZNF605, HOOK3, FIGNL1, ENSG00000268049, STARD6, AL121885.3, ZNF584, ENSG00000267166, ENSG00000235214, EWSAT1, RPL39L, AGO2, CALB2, ENSG00000248807, ENSG00000250622, STAT5B, CFAP46, OPA3, IGHMBP2, LINC00656, SPMIP6, MIR6816, XRCC4, EML6,
SPATA2L, KCNJ11, CCNJL, ALLC, RNU4-46P, INPP5K, ENSG00000258290, HIGD2B, RNU6-910P, ENSG00000259347, TSC1, CDR2, PUSL1, ENSG00000271181, ENSG00000230185, SEMA6A-AS2, ENSG00000232725, ZNF292, POLM, HBE1, SMAD2, RMND5B, ENSG00000259084, AC018695.2, ENSG00000279641,
LAMP5-AS1, SLC66A1LP, ERP44, TESK1, CD63-AS1, LATS1, NELL2, ARPC5, AMER3, SNX25, PKDCC, SIAE, H3C11, MMP23B, HOXA11, MTND1P20, EID2, RELN, PRKAG2, TMA16, HMGN1, ENSG00000278893, ATP5MJ, THADA, TMEM18,
LRP2, AGK, TRPM7, MAPKAPK5-AS1, ACSF3, ENSG00000237662, PEX13, TFR2, CLYBL, FAM86GP, GPAA1, TGFB1I1, ENSG00000258114, ENSG00000280778, CHRNA6, DIXDC1, ENSG00000225813, SMIM30, PIGF, ENSG00000180071, TRUB2, FKBP10, AP001046.1, ENSG00000272438, WEE1,
DUS1L, LOC100420385, KRTAP2-3, AARS2, PDE11A, AC008735.1, EPHA7, KIAA0232, CTSH, TRAV8-6, AKT2, SALL1, TUBB1, ENSG00000256950, SLC33A2, HGH1, ARCN1, USP2, RIF1, ARID5B, MT3, ENSG00000257512, AC022874.1, MRPS9-AS2, NRN1L,
KCNK5, ENSG00000120709, SAR1B, SARS1, AKIP1, LYSMD2, TMEM117, LINC02743, LRP10, CAPN1-AS1, KRTAP10-12, MPDZ, RPS15P5, ENSG00000225652, DYNC2I2, RNU6-1337P, HPF1, ODAD1, TUBB3, PRRC2B, FLII, LINC01134, HPS3, PSCA, AL162497.1
